paw
Homo sapiens, Harmonizome dataset TISSUES Text-mining Tissue Protein Expression Evidence Scores

The foot of a quadruped, as a lion or dog, that has claws. (BRENDA Tissue and Enzyme Source Ontology, BTO_0004359)

Set type: tissue
Association: protein-tissue associations from automated text-mining of biomedical literature
Measurement: association by text-mining

Genes (16):
VASP, SPDEF, CDON, YME1L1, DSPP, THRB, CLU, SAG, MMP8, ANXA2, ITGA2, DBH, CAT, RNGTT, SOD2, VIP
